rhythmic process
Homo sapiens, miEAA, miRPathDB GO Biological process mature

microRNAs (46):
- hsa-miR-1246
- hsa-miR-125a-5p
- hsa-miR-125b-5p
- hsa-miR-126-3p
- hsa-miR-138-5p
- hsa-miR-141-3p
- hsa-miR-145-5p
- hsa-miR-148a-3p
- hsa-miR-149-5p
- hsa-miR-17-5p
- hsa-miR-181b-5p
- hsa-miR-182-5p
- hsa-miR-18a-5p
- hsa-miR-199a-5p
- hsa-miR-200a-3p
- hsa-miR-200b-3p
- hsa-miR-200c-3p
- hsa-miR-203a-3p
- hsa-miR-21-5p
- hsa-miR-218-5p
- hsa-miR-22-3p
- hsa-miR-223-3p
- hsa-miR-224-5p
- hsa-miR-2277-5p
- hsa-miR-24-3p
- hsa-miR-25-3p
- hsa-miR-26a-5p
- hsa-miR-27a-3p
- hsa-miR-29a-3p
- hsa-miR-29b-3p
- hsa-miR-30c-5p
- hsa-miR-31-3p
- hsa-miR-33a-5p
- hsa-miR-33b-5p
- hsa-miR-34a-3p
- hsa-miR-34a-5p
- hsa-miR-3939
- hsa-miR-429
- hsa-miR-4761-3p
- hsa-miR-493-3p
- hsa-miR-495-3p
- hsa-miR-518c-3p
- hsa-miR-543
- hsa-miR-625-3p
- hsa-miR-6826-5p
- hsa-miR-9-5p
